Organism: Danio rerio
Source: Gene Ontology annotations
Aspect: biological process
Evidence codes: IDA direct assay; IEA electronic annotation; IEP expression pattern; IGI genetic interaction; IMP mutant phenotype

Genes annotated directly (22):
- hnf1bb (HNF1 homeobox Bb): involved in, IEA
- selenoh (selenoprotein H): acts upstream of or within, IMP PMID:27588899
- prox1a (prospero homeobox 1a): involved in, IEA
- apc (APC regulator of WNT signaling pathway): acts upstream of or within, IMP PMID:18585699
- smo (smoothened, frizzled class receptor): acts upstream of or within, IMP PMID:11553330; IMP PMID:16055112
- snapc4 (small nuclear RNA activating complex, polypeptide 4): acts upstream of or within, IMP PMID:22496837
- lsr (lipolysis stimulated lipoprotein receptor): acts upstream of or within, IMP PMID:18654634
- bms1 (BMS1 ribosome biogenesis factor): acts upstream of or within, IMP PMID:23021545
- tbxta (T-box transcription factor Ta): acts upstream of or within, IGI with tbx16 PMID:28658625
- cdx4 (caudal type homeobox 4): acts upstream of or within, IGI with ZFIN:ZDB-GENO-080715-2, ZFIN:ZDB-MRPHLNO-050509-3 PMID:18234725; IMP PMID:18234725
- ppm1kb (protein phosphatase, Mg2+/Mn2+ dependent 1Kb): acts upstream of or within, IMP PMID:17374715
- hnf1ba (HNF1 homeobox Ba): acts upstream of or within, IMP PMID:18635606; IGI with ZFIN:ZDB-GENO-130823-13 PMID:23720049; IMP PMID:23720049 | involved in, IEA
- rnpc3 (RNA-binding region (RNP1, RRM) containing 3): acts upstream of or within, IMP PMID:24516132
- ptf1a: acts upstream of or within, IMP PMID:17335795; IMP PMID:18519637
- shha (sonic hedgehog signaling molecule a): acts upstream of or within, IDA PMID:11553330; IMP PMID:11553330; IEP PMID:17289013
- cftr (CF transmembrane conductance regulator): acts upstream of or within, IMP PMID:26153247
- yap1 (Yes1 associated transcriptional regulator): acts upstream of or within, IMP PMID:25915126
- klf6a (KLF transcription factor 6a): acts upstream of or within, IMP PMID:20430021
- notch1a (notch receptor 1a): acts upstream of or within, IMP PMID:15963491
- cyp26a1 (cytochrome P450 family 26 subfamily A member 1): acts upstream of or within, IGI with ZFIN:ZDB-GENO-070411-2, ZFIN:ZDB-MRPHLNO-070410-1, ZFIN:ZDB-MRPHLNO-070410-6 PMID:19416885; IMP PMID:19416885
- dnmt1 (DNA methyltransferase 1): acts upstream of or within, IMP PMID:25886310
- jag1b (jagged canonical Notch ligand 1b): acts upstream of or within, IGI with ZFIN:ZDB-MRPHLNO-041207-2, ZFIN:ZDB-MRPHLNO-041207-3 PMID:15963491

Shown not to apply (1):
- wnt11f2 (wnt 11, family member 2): acts upstream of or within, IMP PMID:11161572

Further genes annotated to more specific terms (77):
- dnmt3bb.2 (DNA methyltransferase 3 beta, tandem duplicate b.2)
- gcga (glucagon a)
- lnx2b (ligand of numb-protein X 2b)
- ide (insulin degrading enzyme)
- arxa (aristaless related homeobox a)
- jag2a (jagged canonical Notch ligand 2a)
- lepr (leptin receptor)
- myt1b (myelin transcription factor 1b)
- wnt5b (wingless-type MMTV integration site family, member 5b)
- septin6 (septin 6)
- nphp4 (nephronophthisis 4)
- gckr (glucokinase regulator)
- insm1b (INSM transcriptional repressor 1b)
- ptgs1 (prostaglandin-endoperoxide synthase 1)
- pax6b (paired box 6b)
- ankrd55 (ankyrin repeat domain 55)
- isl2a (ISL LIM homeobox 2a)
- fgfr2 (fibroblast growth factor receptor 2)
- hhex (hematopoietically expressed homeobox)
- fitm2 (fat storage inducing transmembrane protein 2)
- foxc1b (forkhead box C1b)
- ins (preproinsulin)
- isl1a (ISL LIM homeobox 1a)
- nr5a2 (nuclear receptor subfamily 5, group A, member 2)
- eed
- rfx6 (regulatory factor X, 6)
- celf1 (cugbp, Elav-like family member 1)
- notch2 (notch receptor 2)
- polr3b (polymerase (RNA) III (DNA directed) polypeptide B)
- foxc1a (forkhead box C1a)
- suv39h1a (SUV39H1 histone lysine methyltransferase a)
- dld (deltaD)
- pes1 (pescadillo ribosomal biogenesis factor 1)
- nkx6-2 (NK6 homeobox 2)
- nup62l (nucleoporin 62 like)
- man1a2 (mannosidase, alpha, class 1A, member 2)
- adamts9 (ADAM metallopeptidase with thrombospondin type 1 motif, 9)
- gck (glucokinase (hexokinase 4))
- hoxc3a (homeobox C3a)
- ppdpfa (pancreatic progenitor cell differentiation and proliferation factor a)
- nol9 (nucleolar protein 9)
- hoxc8a (homeobox C8a)
- pax6a (paired box 6a)
- dhps (deoxyhypusine synthase)
- cdkal1 (CDKAL1 threonylcarbamoyladenosine tRNA methylthiotransferase)
- ascl1b (achaete-scute family bHLH transcription factor 1b)
- utp25 (UTP25 small subunit processor component)
- dachb (dachshund b)
- odad3 (outer dynein arm docking complex subunit 3)
- ikzf5 (IKAROS family zinc finger 5)
- spaw (southpaw)
- wfs1b (Wolfram syndrome 1b (wolframin))
- isl2b (ISL LIM homeobox 2b)
- rgs4 (regulator of G protein signaling 4)
- atr (ATR checkpoint kinase)
- lnx2a (ligand of numb-protein X 2a)
- srp54 (signal recognition particle 54)
- ptger4a (prostaglandin E receptor 4 (subtype EP4) a)
- notch1b (notch receptor 1b)
- neurod1 (neuronal differentiation 1)
- slc30a8 (solute carrier family 30 member 8)
- hdac1 (histone deacetylase 1)
- hnf4a (hepatocyte nuclear factor 4, alpha)
- rfx3 (regulatory factor X, 3 (influences HLA class II expression))
- ddx46 (DEAD-box helicase 46)
- myo1d (myosin 1D)
- insm1a (INSM transcriptional repressor 1a)
- rargb (retinoic acid receptor, gamma b)
- zgc:153115 (zgc:153115)
- nup54 (nucleoporin 54)
- nkx2.2a (NK2 homeobox 2a)
- sbds (SBDS ribosome maturation factor)
- septin15 (septin 15)
- glis3 (GLIS family zinc finger 3)
- wrn (WRN RecQ like helicase)
- sart3 (spliceosome associated factor 3, U4/U6 recycling protein)
- grk5l (G protein-coupled receptor kinase 5 like)

GO term: pancreas development
The process whose specific outcome is the progression of the pancreas over time, from its formation to the mature structure. The pancreas is an endoderm derived structure that produces precursors of digestive enzymes and blood glucose regulating hormones.
Identifier: GO:0031016
Parent terms: is a animal organ development
Child terms with annotated genes: exocrine pancreas development (36); endocrine pancreas development (41); determination of pancreatic left/right asymmetry (14); pancreas morphogenesis (2)
